Organism: Homo sapiens
Source: MSigDB 2026.2.Hs, WikiPathways

Members (35):
EGLN2, CFLAR, BCL2L2, VEGFA, CCND1, IL6, MMP2, CSF2, REL, CHUK, RELB, SELE, IL2, CXCL8, TNFRSF1A, PTGS2, IL1B, IL1A, BIRC2, BCL2A1, TRAF6, BIRC5, TNF, MMP9, MMP3,
VCAM1, MMP1, ICAM1, CXCL2, IKBKB, BIRC3, NFKB2, RELA, CD40LG, NFKB1

Gene list: WP_PHOTODYNAMIC_THERAPY_INDUCED_NF_KB_SURVIVAL_SIGNALING
Photodynamic therapy induced NF kB survival signaling
Exact source: WP3617
